Compound: Ebsulfur
Species: Homo sapiens
Database: Probes & Drugs

Targets (25):
- ALDH1A1 (aldehyde dehydrogenase 1 family member A1): biochemical pActivity 5.35
- ALOX12 (arachidonate 12-lipoxygenase, 12S type): biochemical pActivity 4.9
- AMPC: biochemical pActivity 4.2
- APOBEC3G (apolipoprotein B mRNA editing enzyme catalytic subunit 3G): biochemical pActivity 5.19
- CASP3 (caspase 3): biochemical pActivity 6.27
- FBXO3 (F-box protein 3): biochemical pActivity 4.9
- FFP: biochemical pActivity 6.3
- FTL (ferritin light chain): biochemical pActivity 4.3
- G6PD (glucose-6-phosphate dehydrogenase): biochemical pActivity 5.05
- HPGD (15-hydroxyprostaglandin dehydrogenase): biochemical pActivity 6.3
- HSP90AA1 (heat shock protein 90 alpha family class A member 1): biochemical pActivity 4.73
- KDM4E (lysine demethylase 4E): biochemical pActivity 4.6
- MAPT (microtubule associated protein tau): biochemical pActivity 4.88
- MPI (mannose phosphate isomerase): biochemical pActivity 5.18
- NPSR1 (neuropeptide S receptor 1): biochemical pActivity 5.1
- PF3D7_1443900: biochemical pActivity 5.04
- PHKA2 (phosphorylase kinase regulatory subunit alpha 2): biochemical pActivity 4.4
- PHOSPHO1 (phosphoethanolamine/phosphocholine phosphatase 1): biochemical pActivity 6.03
- PKM (pyruvate kinase M1/2): biochemical pActivity 4.4
- PMM2 (phosphomannomutase 2): biochemical pActivity 4.43
- REP: biochemical pActivity 6.31
- RORC (RAR related orphan receptor C): biochemical pActivity 5.5
- SKA: biochemical pActivity 5.95
- SOD1 (superoxide dismutase 1): inhibitor; covalent
- TB10.70.5800: biochemical pActivity 5.95
